TG(16:0/20:0/20:3n6)
Homo sapiens, Harmonizome dataset HMDB Metabolites of Enzymes

Link: http://www.hmdb.ca/metabolites/HMDB43957
Set type: metabolite
Association: protein-metabolite associations by manual literature curation
Measurement: association by literature curation

Genes (34):
APOA1, APOA4, APOA5, APOB, APOC3, APOE, CD36, CEL, CES1, CETP, CPT1A, CPT1B, CPT2, DGAT1, DGAT2, LIPA, LIPC, LIPE, LIPF, LIPG, LPL, MGLL, MOGAT1, MOGAT2, MOGAT3,
MTTP, P4HB, PLB1, PNLIP, PNLIPRP1, PNLIPRP2, PNPLA3, PNPLA4, SLC27A1
